GO term: ribonuclease P activity
Species: Schizosaccharomyces pombe
Database: Gene Ontology annotations
Description: Catalysis of the endonucleolytic cleavage of RNA, removing 5' extra nucleotides from tRNA precursor.
Identifier: GO:0004526
Synonyms: RNase P; tRNA 5' leader endonuclease activity
Parent terms: is a tRNA-specific ribonuclease activity; is a RNA endonuclease activity producing 5'-phosphomonoesters, hydrolytic mechanism
Aspect: molecular function
Evidence codes: IBA biological aspect of ancestor; IEA electronic annotation; ISO sequence orthology

Genes annotated directly (9):
- rpp40 (Rnase P subunit): contributes to, IBA
- rpp1 (RNA-binding RNA processing protein Rpp1): contributes to, ISO | enables, IEA
- pop100 (Rnase P/MRP subunit): contributes to, ISO; IBA | enables, IEA
- pop7 (Rnase P/MRP subunit Pop7): enables, IEA; ISO
- pop23 (Rnase P/MRP subunit): contributes to, IBA
- rpr2 (RNase P subunit Rpr2): enables, IEA; ISO
- pop4 (Rnase P/MRP subunit): contributes to, ISO | enables, IEA
- pop8 (RNase P and RNase MRP subunit Pop8): contributes to, IBA | enables, IEA
- pop5 (Rnase P/MRP subunit Pop5): contributes to, ISO | enables, IEA
